# Meckel syndrome 13

Organism: Homo sapiens
Source: Alliance of Genome Resources disease annotations
Evidence codes: IAGP association of genotype and phenotype

A Meckel syndrome that is characterized by occipital encephalocele, polydactyly, polycystic kidneys, micrognathia, contractures, and perinatal lethality and that has material basis in homozygous or compound heterozygous mutation in the TMEM107 gene on chromosome 17p13.

Associated genes (1):
- TMEM107 (transmembrane protein 107): implicated, IAGP

Identifier: DOID:0080253
Synonyms: Meckel syndrome, type 13; MKS13
Parent terms: is a autosomal recessive disease; is a Meckel syndrome; is a polycystic kidney disease; is a polydactyly; is a Encephalocele
